HYDROXYZINE PAMOATE
Homo sapiens, DGIdb

Targets (10):
- EHMT2 (euchromatic histone lysine methyltransferase 2): DTC
- FEN1 (flap structure-specific endonuclease 1): DTC
- HRH1 (histamine receptor H1): inhibitor; ChEMBL
- HSD17B10 (hydroxysteroid 17-beta dehydrogenase 10): DTC
- KDM4A (lysine demethylase 4A): DTC
- MAPT (microtubule associated protein tau): DTC
- PLK1 (polo like kinase 1): DTC
- POLH (DNA polymerase eta): DTC
- POLI (DNA polymerase iota): DTC
- POLK (DNA polymerase kappa): DTC
